Organism: Homo sapiens
Source: Harmonizome dataset GO Cellular Component Annotations 2025
Set type: cellular component
Association: gene-cellular component associations from curated gene annotations
Measurement: association by literature curation

Genes (29):
- BRD4 (bromodomain containing 4)
- CHEK1 (checkpoint kinase 1)
- CHMP1A (charged multivesicular body protein 1A)
- HID1 (HID1 domain containing)
- IHO1 (interactor of HORMAD1 1)
- KIFAP3 (kinesin associated protein 3)
- LRPPRC (leucine rich pentatricopeptide repeat containing)
- NCAPD2 (non-SMC condensin I complex subunit D2)
- NCAPD3 (non-SMC condensin II complex subunit D3)
- NCAPG (non-SMC condensin I complex subunit G)
- NCAPG2 (non-SMC condensin II complex subunit G2)
- NCAPH (non-SMC condensin I complex subunit H)
- NCAPH2 (non-SMC condensin II complex subunit H2)
- NIFK (nucleolar protein interacting with the FHA domain of MKI67)
- NOL6 (nucleolar protein 6)
- P3H4 (prolyl 3-hydroxylase family member 4 (inactive))
- PSMC3IP (PSMC3 interacting protein)
- RAB33B (RAB33B, member RAS oncogene family)
- RAD50 (RAD50 double strand break repair protein)
- RAD51 (RAD51 recombinase)
- RCC1 (regulator of chromosome condensation 1)
- RGS12 (regulator of G protein signaling 12)
- RRS1 (regulator of ribosome synthesis 1)
- SHOC1 (shortage in chiasmata 1)
- SMC1A (structural maintenance of chromosomes 1A)
- SMC4 (structural maintenance of chromosomes 4)
- SUV39H1 (SUV39H1 histone lysine methyltransferase)
- TTR (transthyretin)
- TUBG1 (tubulin gamma 1)

Set: condensed nuclear chromosome
A highly compacted molecule of DNA and associated proteins resulting in a cytologically distinct structure that remains in the nucleus. (Gene Ontology, GO_0000794)
Link: http://amigo.geneontology.org/amigo/term/GO:0000794
